Gene set: PE(18:1(11Z)/20:2(11Z,14Z))
Species: Homo sapiens
Database: Harmonizome dataset HMDB Metabolites of Enzymes
Link: http://www.hmdb.ca/metabolites/HMDB09033
Set type: metabolite
Association: protein-metabolite associations by manual literature curation
Measurement: association by literature curation

Genes (42):
- ABHD4 (abhydrolase domain containing 4, N-acyl phospholipase B)
- ATP10A (ATPase phospholipid transporting 10A (putative))
- ATP10B (ATPase phospholipid transporting 10B (putative))
- ATP10D (ATPase phospholipid transporting 10D (putative))
- ATP11A (ATPase phospholipid transporting 11A)
- ATP11B (ATPase phospholipid transporting 11B (putative))
- ATP11C (ATPase phospholipid transporting 11C (ATP11C blood group))
- ATP8A1 (ATPase phospholipid transporting 8A1)
- ATP8A2 (ATPase phospholipid transporting 8A2)
- ATP8B1 (ATPase phospholipid transporting 8B1)
- ATP8B2 (ATPase phospholipid transporting 8B2)
- ATP8B3 (ATPase phospholipid transporting 8B3)
- ATP8B4 (ATPase phospholipid transporting 8B4 (putative))
- ATP9A (ATPase phospholipid transporting 9A)
- CEPT1 (choline/ethanolamine phosphotransferase 1)
- NAPEPLD (N-acyl phosphatidylethanolamine phospholipase D)
- PEBP1 (phosphatidylethanolamine binding protein 1)
- PEBP4 (phosphatidylethanolamine binding protein 4)
- PEMT (phosphatidylethanolamine N-methyltransferase)
- PISD (phosphatidylserine decarboxylase)
- PLA2G10 (phospholipase A2 group X)
- PLA2G12B (phospholipase A2 group XIIB)
- PLA2G1B (phospholipase A2 group IB)
- PLA2G2D (phospholipase A2 group IID)
- PLA2G2E (phospholipase A2 group IIE)
- PLA2G2F (phospholipase A2 group IIF)
- PLA2G3 (phospholipase A2 group III)
- PLA2G4A (phospholipase A2 group IVA)
- PLA2G4B (phospholipase A2 group IVB)
- PLA2G5 (phospholipase A2 group V)
- PLA2G6 (phospholipase A2 group VI)
- PLD1 (phospholipase D1)
- PLD2 (phospholipase D2)
- PLD3 (phospholipase D family member 3)
- PLD4 (phospholipase D family member 4)
- PLSCR1 (phospholipid scramblase 1)
- PLSCR2 (phospholipid scramblase 2)
- PLSCR3 (phospholipid scramblase 3)
- PLSCR4 (phospholipid scramblase 4)
- PLSCR5 (phospholipid scramblase family member 5)
- PLTP (phospholipid transfer protein)
- SELENOI (selenoprotein I)
